# negative regulation of iron ion transmembrane transport

Organism: Canis lupus familiaris
Source: Gene Ontology annotations
Aspect: biological process
Evidence codes: IEA electronic annotation

Any process that stops, prevents, or reduces the frequency, rate or extent of the directed movement of iron ions from one side of a membrane to the other by means of some agent such as a transporter or pore.

Genes annotated directly (1):
- HAMP (hepcidin antimicrobial peptide): involved in, IEA

Further genes annotated to more specific terms (1):
- ISCU (iron-sulfur cluster assembly enzyme)

Identifier: GO:0034760
Synonyms: down regulation of transmembrane iron ion transport; down-regulation of transmembrane iron ion transport; downregulation of transmembrane iron ion transport; negative regulation of iron ion membrane transport; negative regulation of transmembrane iron ion transport; negative regulation of transmembrane iron transport
Parent terms: is a negative regulation of iron ion transport; is a regulation of iron ion transmembrane transport; is a negative regulation of cation transmembrane transport
Regulates: negatively regulates iron ion transmembrane transport
Child terms with annotated genes: negative regulation of iron export across plasma membrane (1); negative regulation of iron ion import across plasma membrane (1)
